Organism: Homo sapiens
Source: ChEA3 tissue library, lung
Content: genes co-expressed with the factor in samples of this tissue

Co-expressed genes (300):
SNRPGP13, RP11-586D5.3, STARP1, RPS15AP3, RP11-317G22.2, OSTCP2, RP11-750I4.2, PTP4A1P1, TRIM74, AKIRIN1P2, RP11-709P2.1, KRT82, ARMH2, RPS17P13, RPS6P2, NUP210P1, ADAM20P3, ZEB2P1, OR2A5, RP1-125I3.4, KIF25, RP5-1057J7.1, XXYAC-YRM2136_A.2, RP11-20P5.2, TRAJ41,
ABC7-42391500H16.4, RPL32P9, CKS1BP7, OR11H1, PHB1P1, AC112497.1, SIRPAP1, TRAV27, RP11-216N21.1, RPL7AP26, FAM106C, AC072052.7, ESRRB, RP1-52D1.1, CTD-2200P10.1, RPL23AP91, IL13, RPL12P25, GPR42, FFAR3, AC009963.5, RPL12P41, KCNU1, PSMC1P2, RPS20P24,
SCGB2A1, RP5-890O15.3, RP11-819M15.1, CTD-2090I13.3, RPL7AP8, RPL23AP48, RP11-564C4.4, TTLL1, RP11-6K23.1, TOMM20P1, RP11-690D19.1, RP11-391J13.1, OSTCP8, AC093142.2, TRDJ2, UROC1, LUZP6, HDC, AMBRA1, ARSF, PRG2, CTB-167G5.3, ATG4D, RP1-140J1.4, CACNB2,
CTD-3107M8.2, RIBC2, FNTAP1, RPL31P63, CTAGE9, CTD-2375G15.1, RP11-1081K18.1, RPL36AP40, PATE2, HRH3, DSTNP4, RP11-1415C14.4, NAALADL1, AC055733.1, EEF1A1P21, PPIAP1, BTF3P4, ORC2, RPL21P3, AC009414.1, GAPDHP27, AC004692.5, XXBAC-BPG32J3.22, RP11-382N13.1, FBXO28,
TMCO2, RP11-496H15.2, CTC-398G3.6, RPL12P44, IL23A, PTGDR2, RP11-256K7.1, EIF1P2, HMGB1P17, RP11-730G20.2, RPL13AP23, RP13-258O15.1, ZNF749, AC007163.1, CH17-124M20.1, TCP11L2, RP4-576H24.4, RP11-767L7.1, RP11-3L10.3, RP13-15M17.1, RPL30P11, RP11-453E17.3, PIGY, TMEM210, RP11-6C10.1,
RAB39B, LDHAL6A, RP3-423B22.5, RP11-420H19.3, RP11-367H5.8, RPL21P8, ARL4AP2, FOXI3, FCAMR, HCRT, SHCBP1L, FKBP6, CXorf58, RP11-307E17.11, HERC3, FAM163A, RP11-64D22.1, AC129492.1, RPS20P2, TOR2A, TRBJ1-1, ATP6V0CP3, KRT18P24, CTRB2, C17orf58,
AC005017.2, EFCAB7, MAP2K4, RPL31P35, AL590235.1, CNNM3, RPL13AP2, DNAAF6, CTD-2576F9.1, RPL23AP89, RP11-175P13.3, RPS4XP8, IL22, RPS27P15, AC079807.3, RPL23AP43, RPL15P20, RP11-307L3.2, TAC4, RP11-734J24.1, RTBDN, RP11-347J14.4, XAGE5, MAP3K15, DNAAF2,
RPL7P10, RP11-487E1.2, AC008753.3, CTD-2218G20.1, CCL15, RP11-274E7.2, BDH2, TUBA4B, CD164L2, AC002075.4, RPS3AP43, NECAP1, CFAP126, DCUN1D4, RP11-401N16.2, DLX2, CCR7, RPL32P29, RP11-330L19.2, AP003385.2, RPS17P5, RP13-512J5.1, RPL7P48, RP11-543B16.1, RPL23AP90,
RP11-815I22.1, RP11-480I12.9, IQCK, AC144838.2, PTMAP3, RAET1K, SSU72P1, RPS2P24, AC139085.2, KCNC2, RP3-466I7.1, PACC1, IL17RB, PRPF39, PSME2P2, RP5-1198O20.5, AC010894.4, C9orf40, NUTF2P8, RPL32P34, RP11-1415C14.3, RP1-161C16.1, CFAP96, AC068724.1, AHCYP5,
CTBP2P6, FAM9A, RP11-640N20.1, AL356585.1, AL356585.2, IGHVII-23-1, PGLYRP2, RPS15AP1, RPS27P25, GPR65, LRRFIP2, CCL15-CCL14, AC007395.4, RP11-101K23.1, SCAMP5, FTLP17, CTD-2158P22.4, ST13P21, CISD2, RPS3AP4, CDH26, GAPDHP20, AC073072.7, LURAP1, RPSAP8,
PRPF38AP2, EEF1A1P28, RPS10P3, EIF4EP2, RPS18P13, RP11-213G2.1, ZNF845, RPSAP15, RPL21P7, RP11-452G18.2, MYL6P5, CHCHD2P3, SRPRA, INGX, SLC6A12, RP11-263C16.2, RPL3P9, ROPN1L, PCK1, HLA-T, AC098614.1, RP11-558O12.1, SCB-64M4.1, PI3, RP11-810P12.1,
CTBP2P4, CCDC192, TPT1P9, GKAP1, SH3GLB1, RP1-217P22.2, RPL17P25, ECRG4, RP11-183G22.1, AL135791.1, GMPPB, BORCS6, RP11-419N10.5, RP1-228P16.7, NCR2, CTD-2282P23.1, TBC1D3JP, RP11-324J13.1, RPL13AP6, ZNF221, CH507-236L23.2, CH507-338C24.2, LDHAP5, HNRNPCP7, RP11-567M21.3

Transcription factor: ZNF502 (zinc finger protein 502)
